U1 snRNP binding
Aspergillus nidulans FGSC A4, Gene Ontology annotations

Binding to a U1 small nuclear ribonucleoprotein particle.

Identifier: GO:1990446
Parent terms: is a snRNP binding
Aspect: molecular function
Evidence codes: IBA biological aspect of ancestor; IEA electronic annotation

Genes annotated directly (1):
- ANIA_00917 (putative RNA splicing factor (Pad-1)): enables, IBA; IEA
